Organism: Schizosaccharomyces pombe
Source: Gene Ontology annotations
Aspect: molecular function
Evidence codes: IDA direct assay; IEA electronic annotation

Genes annotated directly (1):
- SPOM_SPAC19G12.09 (NADH/NADPH-dependent indole-3-acetaldehyde reductase AKR3C2): enables, IDA PMID:16813561; IEA

GO term: oxidoreductase activity, acting on NAD(P)H as acceptor
Catalysis of an oxidation-reduction (redox) reaction in which NADH or NADPH acts as a hydrogen or electron donor and reduces NAD+ or NADP.
Identifier: GO:0016652
Parent terms: is a oxidoreductase activity, acting on NAD(P)H
